PMC5617412-oncotarget-08-61133-s003.xlsx-Down-regulation With CNN1-cadmium Ion Binding
Homo sapiens, Enrichr library Rummagene signatures

Study: PMC5617412
Set type: gene sets mined from supplementary tables of open-access papers
Resource: https://rummagene.com/

Labelled down (12):
- ATP12A (ATPase H+/K+ transporting non-gastric alpha2 subunit)
- CCL20 (C-C motif chemokine ligand 20)
- CCL5 (C-C motif chemokine ligand 5)
- CXCL5 (C-X-C motif chemokine ligand 5)
- CXCL6 (C-X-C motif chemokine ligand 6)
- IL11 (interleukin 11)
- KCNK3 (potassium two pore domain channel subfamily K member 3)
- KCNS2 (potassium voltage-gated channel modifier subfamily S member 2)
- MT1X (metallothionein 1X)
- MT2A (metallothionein 2A)
- SLC12A2 (solute carrier family 12 member 2)
- TNFSF13B (TNF superfamily member 13b)
